Organism: Drosophila melanogaster
Source: Gene Ontology annotations
Aspect: molecular function
Evidence codes: IBA biological aspect of ancestor; IDA direct assay; IEA electronic annotation

Genes annotated directly (5):
- Nos (Nitric oxide synthase): enables, IEA; IBA
- Cpr (Cytochrome P450 reductase): enables, IEA; IBA
- Iyd (Iodotyrosine deiodinase): enables, IDA PMID:27643701
- Ppcdc (Phosphopantothenoylcysteine decarboxylase): enables, IBA
- CG13667 (uncharacterized protein): enables, IEA; IBA

Genes annotated directly: enables, IEA (7):
CG15343, sgll, ND-51L1, CG9674, Hao, CG31473, ND-51

GO term: FMN binding
Binding to flavin mono nucleotide. Flavin mono nucleotide (FMN) is the coenzyme or the prosthetic group of various flavoprotein oxidoreductase enzymes.
Identifier: GO:0010181
Synonyms: flavin mononucleotide binding
Parent terms: is a ribonucleotide binding; is a anion binding
